GO term: RNA polymerase II, holoenzyme
Species: Drosophila melanogaster
Database: Gene Ontology annotations
Description: A nuclear DNA-directed RNA polymerase complex containing an RNA polymerase II core enzyme as well as additional proteins and transcription factor complexes, that are capable of promoter recognition and transcription initiation from an RNA polymerase II promoter in vivo. These additional components may include general transcription factor complexes TFIIA, TFIID, TFIIE, TFIIF, or TFIIH, as well as Mediator, SWI/SNF, GCN5, or SRBs and confer the ability to recognize promoters.
Identifier: GO:0016591
Synonyms: DNA-directed RNA polymerase II, holoenzyme
Parent terms: is a nuclear DNA-directed RNA polymerase complex
Child terms with annotated genes: RNA polymerase II, core complex (13); transcription factor TFIID complex (28); transcription factor TFIIA complex (4); transcription factor TFIIE complex (2); transcription factor TFIIF complex (2); transcription factor TFIIH holo complex (10); Cdc73/Paf1 complex (12)
Aspect: cellular component
Evidence codes: IEA electronic annotation

Genes annotated directly (1):
- TfIIFbeta (Transcription factor TFIIFbeta): part of, IEA

Further genes annotated to more specific terms (69):
- Taf5 (TBP-associated factor 5)
- Polr2K (RNA polymerase II, I and III subunit K)
- Taf12L (TBP-associated factor 30kD subunit alpha-2)
- Rtf1 (Rtf1)
- Taf6 (TBP-associated factor 6)
- moon (moonshiner)
- sa (spermatocyte arrest)
- Polr2G (RNA polymerase II subunit G)
- CG10887 (uncharacterized protein)
- caz (cabeza)
- Trf2 (TATA box binding protein-related factor 2)
- CycH (Cyclin H)
- Taf1 (TBP-associated factor 1)
- Tfb4 (Transcription factor B4)
- Ssl1 (Suppressor of stem-loop mutation)
- Polr2D (RNA polymerase II subunit D)
- Taf3 (TBP-associated factor 3)
- Taf10b (TBP-associated factor 10b)
- Taf13 (TBP-associated factor 13)
- ear (ENL/AF9-related)
- Polr2M (RNA polymerase II subunit M)
- TfIIA-S (Transcription-factor-IIA-S)
- Polr2I (RNA polymerase II subunit I)
- CG12674 (uncharacterized protein)
- Trf (TBP-related factor)
- mia (meiosis I arrest)
- TfIIA-S-2 (TfIIA-S-2)
- TfIIFalpha (Transcription factor IIFalpha)
- Xpd (Xeroderma pigmentosum D)
- CG14930 (uncharacterized protein)
- Ctr9 (Ctr9)
- mrn (marionette)
- Tfb1 (Transcription factor B1)
- Polr2E (RNA polymerase II, I and III subunit E)
- Taf12 (TBP-associated factor 12)
- atms (antimeros)
- CG3909 (uncharacterized protein)
- hyx (hyrax)
- Atu (Another transcription unit)
- tplus3b (testis-specific Plus3 domain b)
- TfIIEalpha (Transcription factor IIEalpha)
- Taf7 (TBP-associated factor 7)
- tplus3a (testis-specific Plus3 domain a)
- Polr2F (RNA polymerase II, I and III subunit F)
- TfIIEbeta (Transcription factor IIEbeta)
- Tfb5 (Transcription factor B5)
- Taf2 (TBP-associated factor 2)
- Polr2J (RNA polymerase II subunit J)
- Taf8 (TBP-associated factor 8)
- can (cannonball)
- Taf9 (TBP-associated factor 9)
- Polr2A (RNA polymerase II subunit A)
- Taf11 (TBP-associated factor 11)
- hay (haywire)
- Polr2H (RNA polymerase II, I and III subunit H)
- nht (no hitter)
- CG6220 (uncharacterized protein)
- Saf6 (SAGA factor-like TAF6)
- Taf10 (TBP-associated factor 10)
- Tbp (TATA binding protein)
- TfIIA-L (Transcription factor IIA L)
- Mat1 (Menage a trois 1)
- Gas41 (Gas41)
- CG9899 (uncharacterized protein)
- Polr2C (RNA polymerase II subunit C)
- Cdk7 (Cyclin-dependent kinase 7)
- Taf4 (TBP-associated factor 4)
- Polr2L (RNA polymerase II, I and III subunit L)
- Polr2B (RNA polymerase II subunit B)
